Gene list: dyskeratosis
Species: Homo sapiens
Database: Enrichr library OMIM Expanded
Set type: genes associated with a disease
Resource: http://www.omim.org/downloads

Genes (83):
VIPR1, ADORA2A, APC, CGA, DRD2, OPRD1, FUS, CTNNB1, TSHR, KPNA2, LHB, CDK1, AIP, ADCY2, AHR, NCOR2, PPARA, GIPC1, TERT, CSNK2A2, MEN1, IQGAP1, CSNK2A1, NOP10, NHERF1,
LHCGR, ADRB2, HSP90AA1, CXCR2, HNF1B, EGFR, HNF4A, NR2F1, GNAI2, CTBP1, AXIN2, NFKB1, SMAD1, CAV1, PIK3R1, ARHGEF4, PTK2, JAK1, CRHR1, JAK2, TINF2, ADCY1, GNAS, HDAC2, PLAG1,
PTGIR, CDX2, ADCY5, TERC, HNF1A, CCND1, PPP2CA, RGS18, PRKACA, DKC1, TSHB, CEBPA, PTPRK, CREB1, FOS, GTF2B, CAV3, DRD1, IGF1R, AKAP13, TFAP2A, EP300, PTPRU, RELA, BUB1,
CREBBP, ARNT, STAT3, GNAQ, PTPN13, THRA, HMGA2, POU2F1
